Organism: Canis lupus familiaris
Source: miRDB v6.0
Method: targets predicted by MirTarget, scored from 50 to 100; a score above 80 is most likely real

Predicted targets, score 80 to 90 (138):
ABCB10, ABHD5, ABLIM1, ACTR6, AMZ1, ANLN, ARCN1, ARIH1, ARK2N, ARPP21, ASPN, BCAR3, BCOR, BKGD, BMP2K, BRINP2, BTBD7, C17H2orf68, CAPN5, CCN3, CDC40, CLIC4, CPD, CXCL13, CYBRD1,
DARS1, DCAF6, DDHD2, DHX15, DLC1, DLG1, DYNC1I2, ECM2, EIF2D, EPC1, FAM217B, FAP, FBXO33, FGD4, FLRT2, FRMD4B, FSD1L, GABRP, GCC2, GOLT1B, GYS2, HNMT, HUNK, HYCC1, HYOU1,
IGSF11, IKZF2, IL13RA1, ITPR2, KIAA1328, KPNA6, LINGO2, LMNTD1, LOX, LPP, LRP6, LRRN1, LUC7L3, LYSMD3, MAPKAPK5, MBNL2, MDM4, MED6, MIER3, MMGT1, NANP, NBEAL1, NFAT5, NOL4, OSBPL8,
PABPC1, PAX5, PDE10A, PDE1C, PDS5B, PGAM5, PGR, PKP2, PLA2G7, PLPPR4, PRRC1, PRSS35, PTAR1, PTH, PTPN4, QSER1, RBFOX2, RNF212B, RP2, RUFY3, SCN2A, SELENOP, SENP6, SH3BGRL2, SIRT1,
SLC35B1, SLC39A9, SMARCAL1, SMIM15, SP4, SPATA7, SRPK2, SS18, SSBP1, SULT1E1, SYAP1, TENT4B, TGS1, TINAG, TMEM106B, TMEM183A, TMEM225, TMTC1, TRMT10A, TRPS1, TSC22D2, TSNAX, TSPAN2, UBE2K, UBE2Q2,
UBXN7, URI1, VEGFA, VKORC1L1, VPS4B, YPEL2, YY1, ZBTB39, ZNF277, ZNF503, ZNF652, ZNF706, ZZZ3

Predicted targets, score 90 to 100 (101):
ABL2, ACTR2, APBB1IP, APPBP2, ARHGAP5, BCAT1, C11H5orf24, CADM2, CAPS2, CHIC1, CILK1, CLK4, CNTNAP2, COL6A6, CREBRF, CRYZ, CSRNP1, DNAL4, EDEM3, EDIL3, EFEMP1, EIF3A, ELAPOR2, FAM199X, FEZ2,
FGA, FOXN2, GALNT13, GIGYF2, GOSR1, GPR37, HACE1, HOOK3, HOXB2, IFGGB2, KATNAL2, KCNE1, KCNT2, KIF2A, KLHL31, LOC100685875, LOC106557817, MAN1A2, MAP3K2, MBLAC2, MEIOC, NADK2, NCK1, NCK2, NDFIP2,
NEK1, NEK2, NQO1, NR1D2, OTUD4, PHF6, PID1, PIK3CA, PLS3, PPM1B, PPP4R2, PRKAR2B, RAB21, RB1CC1, RIMS2, RIOK3, RNF11, RNF125, RPS6KB1, SCAF11, SCAI, SEC62, SESN3, SGPP1, SH3RF1,
SLC23A1, SLC4A5, SMAD5, SNX27, SPTLC1, SUZ12, SYNCRIP, TASL, TBL1XR1, TEAD1, TFAP2C, TMED5, TMEM17, TMEM245, TMEM33, TMEM68, TMF1, TRAPPC8, UFM1, XRCC4, YBX3, ZBTB41, ZBTB8A, ZNF608, ZNF644,
ZNRF3

Transcript models since retired from RefSeq, score 80 or more (463):
XM_014110205 XM_005625638 XM_005637867 XM_014118665 XM_014108819 XM_005619688 XM_014106573 XM_005629168 XM_014118119 XM_014111091 XM_005630973 XM_005624676 XM_014113109 XM_014108951 XM_005619687 XM_005627478 XM_863036 XM_014122601 XM_014110050 XM_014106498 XM_014108810 XM_014117234 XM_005622432 XM_005622295 XM_003434089
XM_844339 XM_014114919 XM_014108820 XM_005624835 XM_014110813 XM_005622943 XM_014119576 XM_856052 XM_014111814 XM_005635524 XM_014117379 XM_014111089 XM_014119423 XM_537432 XM_014120925 XM_859220 XM_005636951 XM_014118573 XM_005621942 XM_005635798 XM_005634339 XM_014113373 XM_014117238 XM_014109227 XM_005629545
XM_014113112 XM_014110825 XM_005627024 XM_014119424 XM_014114450 XM_005639837 XM_014118560 XM_014111002 XM_849744 XM_545003 XM_005642243 XM_005615996 XM_005627034 XM_005635797 XM_005639624 XM_014111140 XM_005627023 XM_014120246 XM_005634261 XM_014112657 XM_014112001 XM_005621187 XM_014106709 XM_005639231 XM_014117377
XM_014117068 XM_014121604 XM_014110369 XM_014108818 XM_014122765 XM_005641713 XM_014110999 XM_014110212 XM_014115492 XM_014108042 XM_014119697 XM_005621188 XM_014111632 XM_014109918 XM_014122287 XM_005627854 XM_014113312 XM_005629009 XM_005636001 XM_005632267 XM_014111087 XM_014119578 XM_005619549 XM_014118572 XM_005622865
XM_014107211 XM_537972 XM_847021 XM_014117237 XM_014115140 XM_014110208 XM_005632268 XM_532635 XM_005637005 XM_014118591 XM_005634227 XM_014118568 XM_014120282 XM_014118564 XM_014115530 XM_014119683 XM_545293 XM_014109228 XM_851205 XM_014118567 XM_851136 XM_005621729 XM_014111136 XM_005628562 XM_005638863
XM_005636401 XM_005618591 XM_545159 XM_005634274 XM_850778 XM_014109539 XM_014117686 XM_014116020 XM_005634340 XM_005631906 XM_014108580 XM_545786 XM_014110269 XM_014117803 XM_014116114 XM_005622867 XM_014108814 XM_014118563 XM_005627848 XM_005640615 XM_014113107 XM_005630970 XM_014119419 XM_005638840 XM_005629268
XM_014120399 XM_003434094 XM_014110206 XM_014110817 XM_014117378 XM_014115526 XM_005627025 XM_005625915 XM_014117375 XM_003434086 XM_014113185 XM_014122768 XM_014109760 XM_005621123 XM_014121426 XM_005625916 XM_014106410 XM_005629310 XM_014118574 XM_005635858 XM_014106711 XM_014118570 XM_005622868 XM_014111000 XM_005626700
XM_545211 XM_540737 XM_014110996 XM_005641249 XM_005634272 XM_014118569 XM_547006 XM_542901 XM_543112 XM_014112029 XM_014117805 XM_014115137 XM_014117496 XM_005634273 XM_542756 XM_536491 XM_014122604 XM_003640073 XM_014109769 XM_003434122 XM_005633847 XM_005625130 XM_014117801 XM_014107554 XM_014109817
XM_014110997 XM_005622862 XM_005634260 XM_014118592 XM_014114326 XM_014122767 XM_005634469 XM_005627853 XM_005618654 XM_014117800 XM_014115401 XM_014114464 XM_005640597 XM_014107565 XM_005622942 XM_014111630 XM_014108812 XM_005633285 XM_014118561 XM_014118027 XM_005620767 XM_014122761 XM_014117802 XM_014109770 XM_014109917
XM_536310 XM_005639232 XM_005627039 XM_005615988 XM_005615565 XM_856020 XM_014119682 XM_543270 XM_005627035 XM_014111918 XM_014108704 XM_014110209 XM_014119796 XM_005639819 XM_014118559 XM_005639625 XM_542722 XM_014109921 XM_014115598 XM_005640478 XM_014119425 XM_014108808 XM_014116451 XM_014113099 XM_005635857
XM_014112656 XM_005639821 XM_534828 XM_014117236 XM_005622866 XM_005630974 XM_014106710 XM_014117376 XM_005627859 XM_014113092 XM_005638737 XM_014109895 XM_014119420 XM_014110210 XM_005625914 XM_014122288 XM_005622916 XM_005627476 XM_014117410 XM_844084 XM_014119117 XM_005634259 XM_014112642 XM_846983 XM_014122762
XM_544080 XM_005626462 XM_014122602 XM_005621190 XM_005628995 XM_005637882 XM_014117898 XM_014122778 XM_005623314 XM_005642387 XM_537186 XM_014107210 XM_005639820 XM_005641159 XM_014116112 XM_014121567 XM_540941 XM_014116657 XM_014107207 XM_014122603 XM_014115528 XM_005621189 XM_014111221 XM_014114847 XM_014111815
XM_014122420 XM_849306 XM_544246 XM_005619218 XM_014122766 XM_014111631 XM_014115617 XM_014115834 XM_014122764 XM_005640622 XM_014112655 XM_005623750 XM_014121566 XM_540397 XM_014111156 XM_005628994 XM_014111139 XM_014120395 XM_005621154 XM_014110535 XM_014115485 XM_005638156 XM_005622870 XM_005636994 XM_014108821
XM_005639835 XM_014117799 XM_014111001 XM_003432014 XM_014117292 XM_014115138 XM_005629173 XM_014110821 XM_538149 XM_005637750 XM_005623010 XM_014112643 XM_005626118 XM_014115167 XM_844302 XM_014111760 XM_014114809 XM_843419 XM_014110270 XM_005633413 XM_005633463 XM_014118558 XM_014115139 XM_005627026 XM_005630957
XM_014116104 XM_536364 XM_014110380 XM_014107208 XM_851076 XM_014108816 XM_014107566 XM_541002 XM_014110998 XM_014115004 XM_014108817 XM_005639818 XM_014111919 XM_005623751 XM_005631019 XM_005637973 XM_014109919 XM_014117806 XM_005617404 XM_014112645 XM_005626107 XM_005617055 XM_003639531 XM_005621945 XM_005626569
XM_003640015 XM_005615566 XM_014111138 XM_005623705 XM_014110995 XM_014117767 XM_014118118 XM_014117082 XM_014117235 XM_535151 XM_014119421 XM_005639519 XM_014114706 XM_005640932 XM_014119422 XM_014110540 XM_014115525 XM_014110211 XM_005615987 XM_014114845 XM_014108813 XM_005639941 XM_014115529 XM_014110156 XM_014118562
XM_014107212 XM_005623752 XM_014112644 XM_005620768 XM_014114518 XM_005627846 XM_005618880 XM_014107209 XM_005635201 XM_014117804 XM_014110207 XM_014113096 XM_014110382 XM_014113123 XM_014106857 XM_005640596 XM_014117240 XM_851678 XM_014117374 XM_014110290 XM_005639225 XM_014118566 XM_005641248 XM_844180 XM_005616014
XM_005639516 XM_014115882 XM_005622864 XM_014120046 XM_005627037 XM_014112357 XM_014117768 XM_005629169 XM_005616982 XM_014119572 XM_846955 XM_014118571 XM_014109288 XM_014122763 XM_014108815 XM_537997 XM_014111596 XM_014110047 XM_005621948 XM_014111116 XM_856322 XM_014116623 XM_014110904 XM_014108811 XM_014109916
XM_014122289 XM_005631139 XM_005629467 XM_005633682 XM_005622863 XM_005620176 XM_014118028 XM_548891 XM_005639222 XM_014111090 XM_014115486 XM_014119573 XM_005619278

microRNA: cfa-miR-186
